microRNA set: ADP signalling through P2Y purinoceptor 1
Species: Homo sapiens
Database: miEAA, miRPathDB Reactome mature

microRNAs (5):
- hsa-miR-1287-5p
- hsa-miR-224-5p
- hsa-miR-3064-3p
- hsa-miR-6816-3p
- hsa-miR-8080
